# vitamin D-dependent rickets type 1B

Organism: Danio rerio
Source: Alliance of Genome Resources disease annotations
Evidence codes: IEA electronic annotation; TAS traceable author statement

A vitamin D-dependent rickets that is characterized by abnormally low levels of calcitriol and that has material basis in homozygous, compound heterozygous, or heterozygous mutation in the CYP2R1 gene on chromosome 11p15.

Associated genes (1):
- cyp2r1 (cytochrome P450 family 2 subfamily R member 1): implicated, TAS (zf734) PMID:26365513 | implicated via orthology, IEA based on CYP2R1 (Hsa)

Identifier: DOID:0080887
Synonyms: CYP2R1-RELATED CONDITION; pseudovitamin D3 deficiency rickets due to 25-hydroxylase deficiency; selective 25-hydroxyvitamin D3 deficiency; VDDR1B; vitamin D hydroxylation-deficient rickets, type 1B
Parent terms: is a autosomal recessive disease; is a vitamin D-dependent rickets
